GO term: ubiquitin-dependent protein catabolic process via the N-end rule pathway
Species: Macaca mulatta
Database: Gene Ontology annotations
Description: The chemical reactions and pathways resulting in the breakdown of a protein or peptide covalently tagged with ubiquitin, via the N-end rule pathway. In the N-end rule pathway, destabilizing N-terminal residues (N-degrons) in substrates are recognized by E3 ligases (N-recognins), whereupon the substrates are linked to ubiquitin and then delivered to the proteasome for degradation.
Identifier: GO:0071596
Synonyms: ubiquitin-dependent protein breakdown via the N-end rule pathway; ubiquitin-dependent protein catabolism via the N-end rule pathway; ubiquitin-dependent protein degradation via the N-end rule pathway
Parent terms: is a proteasome-mediated ubiquitin-dependent protein catabolic process
Aspect: biological process
Evidence codes: IBA biological aspect of ancestor; IEA electronic annotation

Genes annotated directly (5):
- ATE1 (arginyltransferase 1): involved in, IEA
- UBR1 (ubiquitin protein ligase E3 component n-recognin 1): involved in, IEA; IBA
- UBR2 (ubiquitin protein ligase E3 component n-recognin 2): involved in, IBA; IEA
- UBR3 (ubiquitin protein ligase E3 component n-recognin 3): involved in, IEA; IBA
- UBR4 (ubiquitin protein ligase E3 component n-recognin 4): involved in, IBA; IEA
